MOTESANIB
Homo sapiens, DGIdb

Targets (8):
- FLT1 (fms related receptor tyrosine kinase 1): inhibitor; ChEMBL, GuideToPharmacology, MyCancerGenome, PharmGKB, TALC, TdgClinicalTrial
- FLT4 (fms related receptor tyrosine kinase 4): inhibitor; ChEMBL, GuideToPharmacology, MyCancerGenome, TALC, TdgClinicalTrial
- KDR (kinase insert domain receptor): inhibitor; ChEMBL, GuideToPharmacology, MyCancerGenome, PharmGKB, TALC, TdgClinicalTrial
- KIT (KIT proto-oncogene, receptor tyrosine kinase): inhibitor; ChEMBL, MyCancerGenome, TALC, TdgClinicalTrial
- PDGFRA (platelet derived growth factor receptor alpha): inhibitor; ChEMBL, MyCancerGenome, TdgClinicalTrial
- PDGFRB (platelet derived growth factor receptor beta): inhibitor; ChEMBL, MyCancerGenome, TALC, TdgClinicalTrial
- RET (ret proto-oncogene): inhibitor; CIViC, ChEMBL, MyCancerGenome, TALC
- YES1 (YES proto-oncogene 1, Src family tyrosine kinase): DTC
